Nonarteritic anterior ischemic optic neuropathy (NAION)
Homo sapiens, DisGeNET, all sources

UMLS: C1852242
Class: Disease or Syndrome

Score 0.1 to 0.3 (2):
- GP1BA (glycoprotein Ib platelet subunit alpha)
- NOTCH3 (notch receptor 3)

Score below 0.1, mostly text-mined (20):
PLXNA2, MTHFR, ACE, POU4F1, AGTR1, TSPO, CHRM3, EDN1, EPO, F2, F5, GSTM1, HSPA5, IL2, IDO1, NOS3, NTRK2, REN, VEGFA, OLIG2
